Disease: autosomal recessive nonsyndromic deafness 30
Species: Xenopus laevis
Database: Alliance of Genome Resources disease annotations
Description: An autosomal recessive nonsyndromic deafness that is characterized by prelingual onset with severe to profound, stable hearing loss and has material basis in mutations in the MYO3A gene on chromosome 10p12.1.
Identifier: DOID:0110489
Synonyms: autosomal recessive deafness 30; AUTOSOMAL RECESSIVE NONSYNDROMIC HEARING LOSS 30; DFNB30; MYO3A-RELATED CONDITION
Parent terms: is a autosomal recessive nonsyndromic deafness
Evidence codes: IEA electronic annotation

Associated genes (1):
- myo3a.L (myosin IIIA L homeolog): implicated via orthology, IEA based on MYO3A (Hsa)
